# imaginal disc primordium

Organism: Drosophila melanogaster
Source: Alliance of Genome Resources curated wild-type expression

Population of contiguous, morphologically distinct cells of the embryo that will proliferate to form an imaginal disc in the larva. During early embryogenesis the precursor is part of the epithelial sheet before segregating from the epithelial sheet by late embryogenesis (Cohen, 1993).

Genes expressed here (9):
- btd (buttonhead): (embryonic stage 13, in situ reporter) PMID:14561634; (embryonic stage 12, in situ reporter) PMID:14561634
- Dll (Distal-less): (embryonic stage, in situ reporter)
- dpp (decapentaplegic): (first instar larval stage, in situ reporter) PMID:1908769; (first instar larval stage, RNA in situ) PMID:1908769
- Fas3 (Fasciclin 3): (embryonic stage 15, immunohistochemistry) PMID:1935688; (embryonic stage 14, immunohistochemistry) PMID:1935688; 1 more
- heca (headcase): (embryonic stage, RNA in situ) PMID:9531534
- NetB (Netrin-B): (embryonic stage 14, immunohistochemistry) PMID:8780646
- pnt (pointed): (embryonic stage 13, RNA in situ) PMID:8244007; (embryonic stage 12, RNA in situ) PMID:8244007
- RNaseZ (Ribonuclease Z): (embryonic stage 17, in situ reporter) PMID:23867108
- zld (zelda): (embryonic stage 16, RNA in situ) PMID:22537497

Further genes annotated to more specific terms (20):
- Antp (Antennapedia)
- disco (disconnected)
- esg (escargot)
- ey (eyeless)
- mys (myospheroid)
- Pgant2 (Polypeptide N-Acetylgalactosaminyltransferase 2)
- Rx (Retinal Homeobox)
- salm (spalt major)
- sd (scalloped)
- Ser (Serrate)
- shg (shotgun)
- sna (snail)
- Sp1 (Sp1)
- ss (spineless)
- tgo (tango)
- Toll-7 (Toll-7)
- toy (twin of eyeless)
- wb (wing blister)
- Wnt2 (Wnt oncogene analog 2)
- Wnt5 (Wnt oncogene analog 5)

Identifier: FBbt:00001649
Parent terms: is a embryonic imaginal tissue; is a primordium; is a ventral ectoderm derivative; part of dorsal closure embryo
Child terms with annotated genes: labial disc primordium (2); eye-antennal disc primordium (7); dorsal thoracic disc primordium (8); ventral thoracic disc primordium (10); genital disc primordium (4); clypeo-labral disc primordium (5)
